# REST (RE1 silencing transcription factor) (part 1 of 8)

Organism: Homo sapiens
Source: UniBind robust binding sites
Method: ChIP-seq peaks with a well-placed motif match, within 1000 bases of a transcription start site; from most of the collection's experiments

Genes with a site, most supported first (21438):
ENSG00000278852, NPPB, EPHA10, MANEAL, DNAJC6, ENSG00000290094, ENSG00000224896, TNR, PGBD5, LOC124904544, GPR158, CDH23, PRLHR, SLC6A5, SLC17A6, SLC17A6-DT, BDNF, CHRM4, TIGD3, ENSG00000289231, YIF1A, DRD2, BSX, DDX25, PUS3,
ENSG00000256902, THCAT155, IQSEC3P2, GPR19, TPH2, LINC00485, SVOP, ENSG00000279630, RPH3A, CABP1, RN7SKP92, SLC12A1, CTXN2, ENSG00000259235, MIR422A, ANKRD34C-AS1, PAQR4, AC002094.4, ENSG00000279532, KCNH4, CA10, RAB37, LOC124904288, CELF4, MIR7-3HG,
ECSIT, SYT5, AC010327.5, AC010327.7, ENSG00000279663, UCN, DPP10, ENSG00000236255, SCN2A, FAM237A, VWC2L, PTPRN, RESP18, SCG2, CHGB, XKR7, AL096828.6, SYNJ1, PAXBP1-AS1, ENSG00000284060, LOC102723305, CPNE9, CEP15, PTPRG-AS1, DRD3,
IQCJ-SCHIP1, SST, GPR78, GLRA3, HTR1A, TRPC7, ANKHD1-DT, ENSG00000288892, RELL2, GLRA1, GABRG2, FBLL1, KCNIP1, KCNIP1-AS1, CPLX2, NRSN1, SCGN, ENSG00000290217, ADGRB3, GPR6, MTCL3, ENSG00000236822, GRM1, TMEM181, AC018637.1,
RN7SKP54, VGF, HTR5A, XKR4, CLVS1, MIR124-2, TRAF1, UBE2V1P4, NPDC1, GLRA2, L1CAM, LOC400748, RIMKLA, IPO13, ENSG00000288573, ENSG00000288810, CELF3, CHRNB2, LOC107985206, SYT14, ENSG00000290037, TRIM67, OGDHL, LRIT2, BRSK2,
RIC3, NPAS4, SCN3B, SRRM4, STON2, SCG3, SCAMP5, OTOA, HS3ST2, LOC107984851, LOC102723536, TLCD3B, GABARAPL2, CCDC92B, ATP6V0A1, RUNDC3A, OR4D2, AC025048.1, KCNH6, SYT4, SEC11C, ENSG00000267036, LOC105372244, ENSG00000269546, ELAVL3,
OR1AB1P, PPFIA3, ZNF579, NMS, CNTNAP5, CNTNAP5-DT, YBX1P7, UNC80, MARCHF4, NYAP2, ENSG00000222449, SNAP25, SNAP25-AS1, HNF4A-AS1, STMN3, TMEM121B, MAPK11, MAPK8IP2, CHCHD4, TMEM43, HHATL, CADPS, STXBP5L, AC072026.2, CPNE4,
MIR1224, CPLX1, ENSG00000289414, GRIA2, MARCHF11, CARTPT, ACSL6, ENSG00000287726, LHFPL5, DRC5, OPRM1, PHF14, ACTL6B, ATP6V1B2, NEFM, ENSG00000253535, ANK1, CRH, CALB1, EXOSC3, TRPM3, BARHL1, FAM163B, SYP, TREX2,
HAUS7, GABRD, LINC02808, OLFM3, PHYHIPL, MADD-AS1, SF1, GUCY1A2, MYO1A, BICDL1, CARMIL3, CELF6, ENSG00000273025, MIR9-3HG, AC133637.2, SEC14L5, ENSG00000279490, CACNG3, SEZ6L2, ASPHD1, ACD, PARD6A, SMPD3, AC099521.3, SPIRE2,
GPS2, SEZ6, CASKIN2, TSEN54, RNF213, COL5A3, PDE4C, CHST8, RPS29P25, TTC9B, PLA2G4C, KCNK12, CNGA3, AC092675.2, CHPF, TMEM198, DNER, SCRT2, ENSG00000270299, MMP24, KCNB1, GRM2, RNF13, REST, FSTL5,
NENFP3, FGF18, VIP, NXPH1, SRRM3, CASD1, CNTNAP2, GDAP1, AC103952.1, ENSG00000253477, ENSG00000285982, PRUNE2, LHX3, GRIN1, SYN1, HPCA, RNA5SP60, GOLGA7B, GOLGA7B-DT, KCNC1, HSPD1P12, NEUROD4, GSX1, SLITRK1, SLC35F4,
LINC00523, DUT, DUT-AS1, ENSG00000261439, OR1E1, ANKRD13B, ENSG00000285575, AKAIN1, SLC39A3, ENSG00000267001, UNC13A, LINC00662, LINC02987, SPTBN4, SLC8A2, ZIM2-AS1, NTSR2, DNMT3A, ENSG00000214465, NRXN1, NRXN1-DT, CYP4F32P, FAM95A, RBM45, ENSG00000225640,
PCSK2, BPIFA4P, CACNG2, ENSG00000234688, BSN, BSN-DT, FGF12-AS2, ENSG00000289385, HES1, AC116651.1, ANXA5, LRP2BP, ANKRD37, VTRNA1-3, HTR4, MAD2L1BP, SLC35F1, SLC25A13, PENK, KCNS2, SCRT1, QSOX2, CACNA1B, NALF2, BEX1,
NCDN, KIAA0319L, ENSG00000235628, ZSWIM8, ENSG00000235010, TUT1, ENSG00000255508, KRT86, NABP2, HNF1A-AS1, ENSG00000279650, AL355810.1, ATL1, TRIM9, PIGH, DISP2, ENSG00000289148, ABHD2, AC013565.3, P2RX5, P2RX5-TAX1BP3, DAPK3, MIR7-3, RTN2, PPM1N,
CNRIP1, CDC25B, CENPB, VSX1, CA15P1, ENSG00000291299, TRAK1, FGF12, ENSG00000248122, PDE4D, VTRNA1-1, ENSG00000292256, NSG2, TMEM196, SNTG1, PENK-AS1, LRRC24, ZNF79, KCNT1, PLCH2, HMGN2, MIR3659HG, JAK1, HCN3, MRGPRX8P,
NR4A1, KCNC2, PLBD2, TAOK3, TMED2, SYNDIG1L, CHGA, UNC79, TMEM179, GABRB3, ENSG00000279812, B9D1, MAPK7, TAOK1, AC068025.1, MIR4523, AMER3, LOC124907890, NFE2L2, AC079305.1, OSER1, OSER1-DT, HRH3, SCAP, ENSG00000260572,
RXFP3, ANKHD1, ELOVL2, ELOVL2-AS1, DDX39B, DDX39B-AS1, DAXX, VOPP1, ZNF655, TRIQK, LOC105375992, TTLL11, MAPK8IP1, ENSG00000257271, CMAS, NELL2, ENSG00000247373, CRIP2, SNX1, AP3B2, NOS2P4, CRTC1, C19orf48P, SNORD88B, EPC2,
ABCB6, SLC12A5, TKT, PODXL2, ENSG00000285600, TFRC, GABRA1, C6orf47, TMEM178B, AGPAT5, ENSG00000249898, RABGAP1, ENSG00000286718, NR6A1, RNF19B, ZSWIM5, GAD2, GOT1, PSD, C2CD3, PPME1, GALNT9, ENSG00000255916, RNU6-7, AL161665.2,
TRMT5, SLC38A6, LYSMD2, CPLX3, MESP2, ZNF688, ENSG00000260184, ZCCHC14-DT, MIR212, MIR132, ZBTB32, EIF4E2, TIGD1, MIR5001, SPINT3, PEX5L, MAD2L1, ENSG00000250938, ENSG00000291338, PSMB9, TAP1, VSTM2A, PCLO, SLC26A4, ENSG00000233705,
HDAC6, FAM78B, ENSG00000226200, CATSPERZ, SLC35F2, LETMD1, TNS2, SERPINA10, OR1E2, LOC101927253, BBC3, ENSG00000233723, CREG2, NRIP1, NELFA, HNRNPD, ENSG00000272677, SAP30-DT, SAP30, WDR17, ENSG00000229281, OSTM1, LRP11, RAET1E-AS1, KLHL7,
ENSG00000230658, GHRHR, PTPRN2, ENSG00000212829, AGO1, ITGB3BP, EFCAB7, LOC112268276, CCDC6, QSER1, CDC42EP2, LOC105369344, SLC36A4, RAB39A, GPRC5A, ENSG00000232117, LINC00385, ENOX1, AL162713.2, AC127522.1, ATP5PDP1, SKOR1, DNAAF8, ANKS3, ENSG00000279357,
CARMIL2, CDK5R1, DIRAS1, AC006538.4, QTRT1, AL359511.3, MIR124-3, ENSG00000223799, IL10RB, CBLB, ENSG00000288848, Y_RNA, POLR2B, TMEM131L, ENSG00000216360, H1-4, TMEM229A, AC006148.1, MIRLET7A1HG, AL596087.3, LAMB3, LIPA, ENSG00000231188, TAF5, BATF2,
CHKA, ENSG00000255236, ENSG00000151327, ATP6V1D, EIF2S1, ENSG00000260565, ENSG00000205361, ENSG00000291095, PLEKHH3, CALCOCO2, SLC35B1, AC015795.1, CYP4F29P, RAB28, COQ2, TMEM151B, TRIM4, LSM8, HPCAL4, NENF, LOC105372906, PSEN2, NRXN2, FOXN4, OAS3,
SDSL, ZNF664, ENSG00000274874, ENSG00000229437, ZNF276, RAMP2, RAMP2-AS1, OR1I1, ALKBH6, ENSG00000248101, LOC101927572, DDX1, KCNK3, BABAM2, RBKS, EPAS1, RETSAT, ELMOD3, UPP2, EDEM1, CFAP299, GABBR1, NDUFA5, AL157938.4, GFI1B,
LINC00629, HCFC1, LOC100420879, SLC68A1, INPP5F, ENSG00000282413, OR9I1, BCDIN3D, AC025262.4, LGR5, DIABLO, SIX6, SLC39A9, ERH, ENSG00000290038, TEDC2, ENSG00000260874, AC108134.3, ZNF423, VPS9D1, SLC39A6, ENSG00000288917, ACVR1, AC013731.1, GPR35,
AL357558.1, AC026202.3, LINC00620, ENSG00000186448, ENSG00000233509, PURA, ZBTB10, GNE, BEX2, TMEM187, FNDC10, ENSG00000286989, ENSG00000289610, PRXL2B, CEP350, AL353708.1, RGS7, LOC124904601, AHCTF1, NFKB2, ZDHHC6, VTI1A, PDE2A, TMTC1, COQ6,
FAM161B, PYY2, KRT10, KIF18B, ENSG00000267334, ONECUT2, PMAIP1, DHX57, MORN2, HNRNPA3, MIR4444-1, ENSG00000233581, SPATA2, AZI2, ZCWPW2, ENSG00000283563, ACSL1, ANKHD1-EIF4EBP3, ENSG00000279204, SPDL1, RNF44, GJA10, ENSG00000229582, PRDX1, LGALS8,
AC067751.1, ARRB1, USP30, RAPGEFL1, PPM1E, ENSG00000279885, VSIG10L, CNOT11, AC079305.3, RPL7P3, ABHD5, TMEM271, AC108482.1, LOC124900193, CYB5R4, HOXA-AS3, ZNF282, CCDC107, RMRP, PSMB7, ARID1A, NT5C2, OR10A4, DDI1, FAM222A,
SLC15A4, AC117500.3, ENSG00000244155, TRDV3, JKAMP, L3HYPDH, AL359232.1, HSP90AA1, WDR20, RNA5SP400, GRIN2A, LHX1, ENSG00000283479, RMDN2, SLC1A4, MCEE, MPHOSPH10, CYP27C1, ACVR1C, HPS4, SRRD, PDGFB, MYRIP, MRPS22, DVL3,
NEUID, AMACR, ENSG00000289791, PJA2, CDC25C, NRG1, AP1S2, EFNB1, FMO4, RASSF5, SEPHS1, ENSG00000289585, KCNMA1, IFIT1B, AL358613.2, KLHL35, OS9, TCTN1, SUCLA2, NUDT15, RPGRIP1, OTUD7A, TUBGCP4, ZSCAN29, SKIC8,
AC090607.5, UNC45A, DHX38, TXNL4B, EIF5A, VEZF1, ENSG00000280233, LIMD2, NAT9, SLC38A12, NPC1, MFSD12, AC005786.2, TIMM44, AC010336.8, ARHGAP35, SLC27A5, HADHA, HADHB, LBX2-AS1, ARL4C, ENSG00000277611, ENSG00000226284, AL031590.1, CLDND1,
CLDND1-AS1, RAB3C, GPRIN1, EDN1, AMD1, PACRG, PRKN, COL1A2, MKLN1-AS, SCARA5, LOC128092250, ZNF706, WDR45, ENSG00000288053, PGK1, IKBKG, ENSG00000290006, ZNF326, ENSG00000228175, DNTTIP2, LYSMD1, ENSG00000163156, ATF3, FMN2, MICU1,
TTC17, AC087276.2, CRY2, MADD, RSF1, AAMDC, LINC02873, IQSEC3, ZNF891, ZNF10, LRCH1, WDR89, LOC105370532, PKM, CDH13-AS2, HSBP1, ENSG00000288849, TMEM145, LYPD5, ZNF274, AC012313.9, NRBP1, PPP4R3B, PPP4R3B-DT, AC005041.3,
BMPR2, SPEGNB, LINC00237, CLRN1, ENSG00000239265, C3orf80, IL12A-AS1, CPEB2-DT, ELF2, CCT5, ENSG00000120709, AL359643.2, MYLIP, ENPP1, HEBP2, ENSG00000215878, PCMT1, SOD2, TNKS, DGAT1, ZNF367, TMEM268, AL512408.1, HFM1, TCERG1L,
FAM234B, HMGB1, IRF9, ACYP1, BMF, IL16, KCTD5, ENSG00000279901, HIC1, SEPTIN4, MPND, CCDC159, CYP2B6, ENSG00000222005, MRPL35, DBI, C2orf76, ENSG00000289490, NOP56, MIR1292, LAMP5, LAMP5-AS1, RNF123, MST1, BDH1,
UVSSA, TNIP1, ENSG00000289970, PSMG4, MRPS10, LATS1, LOC645967, RPS6KA2, SAMTOR, MKLN1, SCRIB, DCAF10, CYP4F60P, AL354794.1, KLHL20, ENSG00000258082, TSPAN4, B4GAT1, EMP1, USPL1, NRL, TUBGCP5, MOSMO, AC092119.3, LOC122526780,
TXNDC17, KIAA0753, AC124066.1, EEF2, SPAST, SNRNP27, ENSG00000237053, ENSG00000227946, CNPPD1, RBM39, ENSG00000289872, ZSWIM1, NCOA5, IQSEC3P3, MX2, GCAT, ABHD6, MAGEF1, LOC107986163, HNRNPDL, KLHL2, ZSWIM6, SRA1, GCM2, ENSG00000235051,
TOMM6, HSP90AB1, RIMS1, EEF1A1, HERPUD2, HERPUD2-AS1, ZP3, ATP6V0E2, LINC01607, CPSF1, AC233992.3, TNFRSF14, ENSG00000238164, LYPLA2, CTPS1, MTF2, ATF6, ATF6-DT, LPGAT1-AS1, SUV39H2, ENSG00000272853, MRPS16, ENSG00000227540, FRA10AC1, CAPRIN1,
PRDX5, TRMT112, ETNK1, ETNK1-DT, CPNE8, STAT6, ASCL4, SKA3, MRPL57, PDS5B, HOMEZ, MAP3K9-DT, MAP3K9, ZDHHC22, AC007375.3, C2CD4A, HAGH, FAHD1, MT1IP, TEFM, MYO1D, MYO1D-DT, ENSG00000267321, ZNHIT3, EFCAB13,
ENSG00000263293, RNFT1, RNFT1-DT, USP32, GRB2, LIPG, RAB3D, ZNF566, ZNF566-AS1, RYR1, CNNM3, ENSG00000289135, SFT2D3, ITGAV, ENSG00000290093, THAP4, NPTXR, GORASP1, TTC21A, PHF7, ITIH1, CCNL1, PPARGC1A, NOA1, GSTCD,
INTS12, LINC02436, ICE1, ICE1-DT, ENSG00000288936, SAR1B, SAP30L, NOP16, HIGD2A, LOC730101, TAAR5, TMEM242, ENSG00000271040, CLDN4, ENSG00000228393, CHMP7, MIR124-2HG, PLEC, CRB2, GOLGA2, SWI5, FMR1, FMR1-AS1, ENSG00000274086, LZIC,
NMNAT1, AL357140.2, RPL11, EPB41, NFASC, NTPCR, PHYH, GPR26, TALDO1, AC091564.5, SBF2, BTBD10, AC021269.3, E2F8, LOC101929918, INTS5, CFL1, B3GAT1, KLHL42, MANSC4, AC009511.2, OSBPL8, ENSG00000257526, BTG1, ENSG00000245904,
ENSG00000288863, LCP1, ENSG00000282993, LAMP1, DCAF11, MAN2C1, ENSG00000260274, CHD2, AC008731.1, ZKSCAN2, ZKSCAN2-DT, ATXN2L, ENSG00000238045, PRRT2, ENSG00000280893, ARMC5, LOC388282, TRADD, WWP2, CHRNE, ZBTB4, ENSG00000181222, WRAP53, NUFIP2, CASC3,
RARA, ANKRD40, AKAP1, DDX5, CEP95, UNC13D, SNHG16, AC015802.4, PTPN2, TMEM205, ZFP30, HNRNPL, GRWD1, CEACAM18, WDR35, WDR35-DT, EPCAM, MTHFD2, USP39, ITPRID2, NUP35, GMPPA, AC053503.5, SIGLEC1, APMAP,
AL035661.2, ZNF337, ZFP64, MRPL39, ETS2, RPL3, DENND6B, NKIRAS1, NGLY1, UBP1, TUSC2, ENSG00000244653, PARP9, DTX3L, STAG1, STAG1-DT, ALG3, EEF1AKMT4, EEF1AKMT4-ECE2, EIF4A2, AC112907.3, ZBED11, ENSG00000288606, UBE2D3, ENSG00000246560,
BBS7, BBS7-DT, CCNB3P1, TMEM267, AC114956.3, CETN3, CETN3-AS1, IL9, VTRNA1-2, ATOX1, H2BC4, BRD2, CCNC, MTHFD1L, STRIP2, AC009812.1, TMEM65, ENSG00000224106, ENSG00000289725, AL161729.2, ENSG00000238049, APLN, GADD45A, FUBP1, BCAR3,
ADAM15, TMEM79, SMG5, RGS5, AC096675.1, ELK4, COQ8A, ASB13, BMS1, HNRNPF, PI4K2A, AL133387.1, ADRA2A, EIF3A, ENSG00000289126, POGLUT3, ACAD8, THYN1, ITPR2, TMBIM6, DUSP6, AC024909.1, UQCC6, ISCU, KCTD10,
FAM222A-AS1, ANAPC5, GPC5, ING1, OR11G2, PRMT5, PRMT5-DT, FBXO33, RPS29, TSLIG3B, SQOR, DTWD1, FAM227B, PRTG, MIR3175, MRPS34, EME2, MEFV, EMC6, TAX1BP3, ENSG00000266718, ENSG00000251439, KRT17, STAT5B, AC006947.1,
HEXD, TGIF1, BSG, NDUFA11, ENSG00000267740, ENSG00000167774, RPS28, NDUFA7, DNMT1, LRP3, MIR3190, MIR3191, ID2, AC104794.2, FLJ33534, CIMIP5, ENSG00000234690, AC073263.2, ENSG00000237753, CYP4F27P, MMADHC, MMADHC-DT, GULP1, STAT1, NABP1,
ENSG00000288900, HSPD1, GZF1, ZNFX1, ZFAS1, STX16, STX16-NPEPL1, PAXBP1, EPCIP-AS1, CRYZL1, TRMU, SETD5, THUMPD3-AS1, RPSA, AC026341.2, GSK3B-DT, DNAJB11, TBCCD1, AC025754.1, MIR2277, EGR1, G3BP1, LOC100652758, TUBB2BP1, ENSG00000291336,
RPL7L1, CD2AP, ENSG00000270761, SEC63, ENSG00000272476, MPLKIP, SUGCT, AC017116.1, HUS1, ATP5MF, ATP5MF-PTCD1, ENSG00000253483, ASH2L, STMN2, YWHAZ, SLC52A2, TTC39B, TZMP1, APTX, PAX5, SEC61B, ALG2, LRRC37A5P, RPL12, IER5L,
EXD3, NOXA1, UBA1, AL645608.2, TARDBP, CROCCP2, MTFR1L, NFYC, UROD, TM2D1, RABGGTB, SNORD45C, ZZZ3, AL450992.1, USF1, ENSG00000289121, NUF2, LOC127814295, TOR3A, KIAA1614, TMEM183A, RPS27P5, ZEB1-AS1, PPA1, DNAJC9,
DNAJC9-AS1, USP54, POLR3A, KIF11, ZDHHC16, EXOSC1, PSMA1, SAAL1, ENSG00000255254, PRPF19, ENSG00000257052, NXF1, SLC3A2, FKBP2, LOC114841035, LINC02724, BANF1, EIF1AD, RBM4B, HYLS1, ENSG00000247903, COXFA4L2, UBE3B, VSIG10, RSRC2,
KNTC1, MPHOSPH9, MTRFR, ENSG00000279153, MTIF3, ENSG00000289827, HSPH1, ENSG00000250299, ENSG00000273784, HEATR5A, HEATR5A-DT, SRSF5, AHSA1, SLC24A1, INTS14, ADPGK, COX5A, TTC23, HBQ1, AC120498.10, LINC00921, ENSG00000290183, NAA60, ENSG00000263212, RSL1D1,
ENSG00000263307, RPS15A, SH2B1, AC133550.3, PRR14, CENPT, MIR6864, MIR6865, TAF15, AC015849.2, TRIM25, AC015912.3, AKAP1-DT, TSPOAP1-AS1, ACE, FDXR, SEC14L1, SIRT7, OGFOD3, NDUFV2, ENSG00000265257, ENSG00000288939, CABLES1, ELAC1, ENSG00000267699,
C2CD4C, RAVER1, AC114271.1, RAD23A, LGI4, ENSG00000267786, CCDC97, C19orf73, PPP6R1, SNRPG, MTLN, SLC20A1, GCA, ENSG00000260742, CATIP, LOC124906119, MTERF4, ENSG00000289253, ESF1, NDUFAF5, ASXL1, SCAND1, PCIF1, MTG2, ENSG00000289537,
THAP7, THAP7-AS1, SDF2L1, RNF215, GGA1, LOC124905143, RPL15, WDR48, SCN11A, RAD54L2, DCP1A, LINC03051, RUVBL1, ENSG00000206417, AMOTL2, SERP1, AC092944.1, ENSG00000206120, ENSG00000272721, ENSG00000283390, PROM1, PDS5A, SEC31A, RPS3A, TMA16,
ROPN1L, ENSG00000250600, ENSG00000285804, TNPO1, AC005753.1, AC005753.3, SAP30L-AS1, NPM1, MGAT1, ENSG00000289117, H2BC5, CLIC1, FKBP5, SRPK1, EFHC1, GCLC, GINM1, LFNG, CDK13, ENSG00000259826, GRB10, CCT6A, PSPH, BAZ1B, GTF2I,
STYXL1, MDH2, PTPN12, ZSCAN25, LUC7L2, AC083880.1, CHRNA2, EXTL3, HEY1, OSGIN2, KLF10, SHARPIN, MAF1, FBXL6, VPS28, PLGRKT, NFX1, ERCC6L2-AS1, ERCC6L2, AL138895.1, LRSAM1, CIZ1, AL807752.3, MID1, DDX3X,
ZNF630, AC244636.3, PCSK1N, ICMT, ICMT-DT, PARK7, ENO1, ENO1-AS1, SLC66A1, AKR7A2, MUL1, ENSG00000283234, CLIC4, ENSG00000289452, SFN, GPN2, UTP11, HECTD3, MUTYH, CDKN2C, AL445685.1, ENSG00000285839, KTI12, ENSG00000226147, CZIB,
CZIB-DT, MYSM1, LRRC8B, AL596214.1, RBM15, RBM15-AS1, ATP1A1, TAGLN2, ACTG1P25, ENSG00000291234, RBBP5, DRC8, ENSG00000272195, WDR37, ACBD5, AL160291.1, HNRNPH3, DDIT4, DDIT4-AS1, AC073389.1, TNKS2, TNKS2-DT, CPEB3, ENSG00000288844, CNNM2,
ENSG00000213277, WDR11, WDR11-DT, AL731577.2, ENSG00000289280, STIM1, STIM1-AS1, MIR4687, ENSG00000256206, HSD17B12, MIR4487, CPSF7, SDHAF2, ENSG00000256591, WDR74, NAA40, MRPL11, KMT5B, RAB6A, AP002770.1, KCTD14, LOC124902723, NDUFC2, NDUFC2-KCTD14, PTS,
ARF3, ENSG00000272822, KMT2D, KRT8, PDE1B, RPL41, MIRLET7IHG, AC048341.2, CDK17, SART3, CORO1C, OAS1, UBC, GOLGA3, SAP18, LOC124900339, MRPS31P5, TDRD3, ENSG00000280129, ARF6, GPHN, CIPC, ENSG00000259164, VIPAS39, ENSG00000275198,
CALM1, PRMT2IP, SEC11A, ACAN, HDDC3, LRRC28, ENSG00000289222, HAPSTR1, ARL6IP1, ENSG00000260342, COG7, LOC124903667, AC135050.3, NAE1, CES3, FBXL8, COG4, SF3B3, ZNF23, ENSG00000247324, CFDP1, AC009163.7, AC099524.1, FGF11, ENSG00000272884,
TP53, USP22, G6PC3, LOC100996660, CCDC47, DDX42, LLGL2, CYTH1, AC009831.1, NARS1, ATP8B1-AS1, MEX3D, CD320, ZNF414, JUNB, AC093074.1, HNRNPUL1, RPS19, GEMIN7, SNRNP70, PRRG2, NOSIP, ZNF581, ZNF787, EIPR1,
RHOB, ENSG00000290108, MEMO1, MSH6, DGUOK, PARTICL, MAT2A, IMMT, AC009309.1, ENSG00000281162, BCL2L11, POLR1B, RNU4ATAC, DARS1, DARS1-AS1, MARCHF7, AC009961.1, TANK, ENSG00000224467, UBR3, MOB4, TYW5, MAIP1, NIF3L1, PPIL3,
RHBDD1, ENSG00000290086, MFF, MFF-DT, NUCLEOLIN, ADNP, ADNP-AS1, FAM217B, LSM14B, ENSG00000289236, SLC5A1, ACO2, HDAC10, ARSA, ENSG00000289244, MKRN2, CTNNB1, ENSG00000228350, USP4, ARF4, TRMT10C, NFKBIZ, EEFSEC, RPN1, H1-10,
XRN1, GFM1, AC069213.1, ENSG00000278778, RBPJ, ANKRD17, RAB33B, RAB33B-AS1, ANAPC10, ABCE1, ENSG00000285713, CDKN2AIP, LOC107986337, EXOC3, ENSG00000221990, ENSG00000248949, ENSG00000287486, TARS1, MTREX, DHX29, BTF3, ENSG00000272525, LOX, HSPA4, AC113410.4,
ENSG00000279691, ENSG00000164616, ENSG00000278901, LARP1, BNIP1, ENSG00000253172, TRIM7, AC008443.4, JARID2, LINC02980, H2AC6, TUBB, MAPK14, POLR1C, TUBB3P1, BEND3, REPS1, CITED2, EPM2A, AL023806.1, MRPL18, PSMG3, PSMG3-AS1, RPL31P34, C1GALT1,
SCRN1, ENSG00000291153, PMS2P4, ZKSCAN1, ZNF3, GNB2, PSMC2, PUS7, ZNF398, NCAPG2, ENSG00000245910, ZFAND1, SLC25A32, DCAF13, MTBP, MRPL13, ATAD2, FAM91A1, CHRAC1, THEM6, ENSG00000229273, GLIDR, ABHD17B, C9orf85, NANS,
DNAJC25, DNAJC25-GNG10, MRPS2, PIERCE1, ENSG00000148362, ARR3, MRPL20, RNF207, ENSG00000226944, NOL9, TAS1R1, SLC45A1, RNU5E-1, AL021155.5, RNU1-1, AL137802.2, UBR4, EMC1-AS1, RBBP4, TSLIG1, ENSG00000272145, DMAP1, TOE1, ENSG00000260971, SRSF11,
AL356488.2, SCARNA2, ATXN7L2, WARS2, WARS2-AS1, PHGDH, ADAMTSL4, MINDY1, PMVK, AL451085.1, GBA1, DCAF8, DCAF8-DT, VAMP4, CACYBP, LOC105371622, COLGALT2, RCOR3, FBXO28, H3-3A, NUP133, ENSG00000223635, IRF2BP2, FRMPD2, CISD1,
JMJD1C, HERC4, MINPP1, ENSG00000286445, PTEN, MARCHF5, SLC25A28, ENSG00000260475, FBXL15, LOC107984265, NHLRC2, DCLRE1A, ATE1, ENSG00000226864, FAM24B, C10orf88B, IKZF5, ACADSB, B4GALNT4, EIF3F, TMEM41B, CTR9, METTL15, ELP4, IMMP1L,
TCP11L1, ZNF408, ARHGAP1, MRPL16, TMEM179B, AP001160.3, STIP1, ENSG00000289486, ENSG00000269038, RCE1, ENSG00000287725, MYO7A, RDX, MLF2, ATF1, DAZAP2, SCN8A, KRT18, PCBP2, CBX5, HNRNPA1, RPS26, AC034102.3, PTGES3, NAB2,
MIRLET7I, LINC01465, MDM2, PPP1R12A, PPP1R12A-AS1, APAF1, IKBIP, ATP2A2, PPP1CC, MIR5188, MMP17, PXMP2, POLE, ENSG00000186184, SLC46A3, CAB39L, SUGT1, SUGT1-DT, TARDBPP2, ARHGEF7, CUL4A, CDH24, NFKBIA, SERPINA3, YY1,
DPP8, RPLP1, UBL7, UBL7-DT, PPCDC, RNPS1, ELOB, AC092117.1, ALG1, UBFD1, EARS2, AC145285.3, HIRIP3, INO80E, AC009088.1, KIFC3, MATCAP1, SLC7A6OS, PRMT7, TCF25, CENPBD1P, AFG3L1P, GABARAP, ENSG00000279641, NLGN2,
TMEM256, ENSG00000262481, DRG2, CAVIN1, UBTF, SLC25A39, LOC124904009, DBF4B, HEXIM1, AC142472.1, KANSL1, SUPT4H1, NHERF1, ENSG00000266036, MIR3615, SNHG20, SCARNA16, MIR6516, SEPTIN9, CCDC57, NARF, NARF-AS2, COP1P1, ROCK1, RNF138,
MAPRE2, ARK2N, RPL17-C18orf32, RPL17, TXNL1, KDSR, KDSR-DT, NDUFS7, RPS15, RPL36, ENSG00000196605, LDLR, CALR, AC011446.3, GDF15, ENSG00000213999, KMT2B, SDHAF1, SPHK2, LENG1, TNNI3, DNAAF3-AS1, TTC7A, MCFD2, PSME4,
ACYP2, MXD1, AC106874.1, ENSG00000265451, ENSG00000224043, NR4A2, DYNC1I2, SP3, COQ10B, SGO2, METTL21A, RPL37A, RPL37A-DT, MRPL44, CAPN10, CAPN10-DT, PCNA, SNX5, MGME1, MAPRE1, AHCY, SACK1D, ENSG00000277830, SYCP2, DIDO1,
GID8, DGCR8, POLDIP3, Z93241.1, RNU12, TADA3, ARPC4, ARPC4-TTLL3, XYLB, PRSS50, CELSR3, NDUFAF3, GPX1, PSMD6, GSK3B, LRRC58, BTNL12P, ENSG00000242097, RNA5SP146, SKIL, TMEM41A, TMEM41A-DT, GRPEL1, UGDH, UGDH-AS1,
HSPA4L, AGA, ENSG00000249572, HCN1, MRPS27, PTCD2, SCAMP1, GIN1, PPIP5K2, ATG12, AP3S1, MRPL22, MCUR1, ENSG00000271888, LNC-LBCS, E2F3, C6orf62, H2BC13, ENSG00000217862, PPP1R10, DHX16, APOM, BAG6, MSH5, MSH5-SAPCD1,
ZNF76, CMTR1, AARS2, PHIP, AL356776.2, PREP, ENSG00000286084, DSE, AHI1, AHI1-DT, TCP1, AL627443.3, USP42, AC004160.1, ANKMY2, BZW2, HNRNPA2B1, CBX3, YAE1-DT, YAE1, COA1, ENSG00000227910, YWHAG, STEAP1, ZNF394,
MEPCE, CBLL1, CBLL1-AS1, TMEM209, PDIA4, ZNF783, ZNF767P, ASAH1, ENSG00000245281, EXTL3-AS1, FNTA, CYP4F44P, PCMTD1, BPNT2, LACTB2, XKR9, ENSG00000285579, SNX16, LINC02235, SLEAR, RRM2B, ENSG00000246263, ZHX1, TRIB1, DENND3,
DENND3-AS1, AC108002.1, ENSG00000272172, HSF1, SAXO1, RRAGA, DNAJA1, UBQLN1, UBQLN1-AS1, HNRNPK, RMI1, BICD2, TSTD2, NCBP1, PTPA, ENSG00000288956, MED27, SSNA1, ANAPC2, ARRDC1, ENSG00000283411, ENSG00000169093, GRIPAP1, TAF1, FTX,
RPL10, TP73-AS2, ZBTB48, RERE, GPR157, EXOSC10, ENSG00000230337, ENSG00000285853, KDM1A, TEX46, WASF2, BSDC1, S100PBP, YARS1, PSMB2, NASP, ENSG00000289407, NSUN4, SPATA1, GNG5, AL049796.1, CYB561D1, AHCYL1, LIX1L-AS1, RBM8A,
ENSG00000280778, PSMD4, MRPL9, OAZ3, FDPS, MSTO1, MIR9-1HG, SMG7-AS1, SMG7, TSEN15, ENSG00000235182, SPRTN, EXOC8, LNCATV, LGALS8-AS1, ADSS2, COX20, BX323046.2, IDI1, VIM, ANXA7, ADK, VDAC2, ACTA2, NOC3L,
ZFYVE27, HPS6, PRDX3, TACC2, CTBP2, EDRF1, EDRF1-DT, AL158835.2, ECHS1, RHOG, IPO7, LPXN, ZFP91, ENSG00000255073, STX3, PPP1R14B, PPP1R14B-AS1, ENSG00000289883, MALAT1, CCDC85B, RBM14, RBM14-RBM4, MYEOV, ENSG00000255136, CREBZF,
CUL5, AP003307.1, PPP2R1B, H2AX, OAF, HSPA8, RAD52, ITFG2-AS1, CREBL2, ART4, ENSG00000250166, C2CD5, PKP2, SLC38A2, ENSG00000258101, TUBA1C, DDIT3, LOC128125814, PHLDA1, ALDH1L2, GLTP, AC007834.1, GPN3, FAM216A, ENSG00000290033,
DENR, SBNO1, SBNO1-AS1, MIR8072, DDX55, ENSG00000256632, PAN3, KBTBD7, FNDC3A, LIG4, AL353704.1, TUBGCP3, LOC105370460, CDKL1, AL359397.1, PALS1, ACTN1, TRIP11, EIF5, ENSG00000291313, ENSG00000279140, ADAM6, MGA, SECISBP2L, GALK2,
MAPK6, RSL24D1, MINDY2, MINDY2-DT, STOML1, ARID3B, ULK3, ENSG00000260483, MTHFS, AC015871.7, ENSG00000284803, RPS17, ENSG00000278013, RAMAC, KLHL25, SEMA4B, GDPGP1, CIB1, ENSG00000272888, TM2D3, ENSG00000289028, TARS3, NPRL3, METTL26, PGP,
ENSG00000215154, LOC652276, LOC101929566, IFT38, NAGPA, CPPED1, METTL9, POLR3E, LOC112694756, SETD1A, RUSF1, RUSF1-DT, CES2, WWOX, CMIP, ZCCHC14, RNF166, RPL13, ENSG00000200084, TUBB3, AC092143.2, TSR1, ENSG00000289388, PFN1, NAA38,
ENSG00000288993, WSB1, MIR4522, TMEM97, RPL23A, FAM222B, FLOT2, AC024267.6, NLE1, LOC105371749, SYNRG, AC243585.2, MED1, LINC00910, DUSP3, KANSL1-AS1, RPRML, ENSG00000291209, FAM117A, CLTC, AC091271.1, BTBD17, H3-3B, TBCD, LINC00667,
ENSG00000264575, AP001496.2, ZBTB14, RALBP1, ZNF24, SNORD58B, ZNF236, OAZ1, ENSG00000273734, DPP9, RANBP3, RANBP3-DT, ZNF844, UBA52, REX1BD, ENSG00000064489, RFXANK, BORCS8, CCER2, RPS16, SUPT5H, SERTAD1, AC010271.2, MEGF8, RPL18,
IL4I1, ATF5, NUP62, ENSG00000268230, ZNF497, ENSG00000269054, ADAM17, ENSG00000271855, RRM2, HPCAL1, ODC1, ENSG00000257135, EFR3B, AGBL5-AS1, AGBL5, LOC100505774, SLC30A6, SLC30A6-DT, REL, REL-DT, PPP3R1, KRCC1, ZNF892, ENSG00000289370, STARD7,
ENSG00000204685, TXNDC9, ZC3H6, BBS5, ENSG00000251569, GTF3C3, CFLAR, STRADB, TRAK2, NOP58, FASTKD2, MDH1B, NHEJ1, UBE2F, UBE2F-SCLY, ATG4B, ING5, ENSG00000274269, GPCPD1, TTLL9, CDK5RAP1, ENSG00000288878, RALY, RALY-AS1, CPNE1,
RBM12, SRC, SNHG11, RIPOR3, RCAN1, VPS26C, AP001412.1, ARVCF, MAFF, TOMM22, ENSG00000228274, SNORD43, TOB2, ENSG00000289841, PDCD6IP, PDCD6IP-DT, UQCRC1, WDR6, DALRD3, RPL29, ATXN7, ZBTB11, ZBTB11-AS1, RPL24, ENSG00000244119,
ZBTB20, B4GALT4, ZNF148, ENSG00000289324, MSL2, ARMC8, PIK3CB, AC108751.4, TSC22D2, EIF2A, AC117394.2, ENSG00000289885, RSRC1, MECOM, SEC62, FHL1P1, ETV5, NCBP2, TNIP2, MSANTD1, TBC1D14, ENSG00000205794, PAICS, CENPC, THAP9,
THAP9-AS1, EIF4E, AC019131.1, H2AZ1, ENSG00000245322, RPL34, RPL34-DT, ENSG00000288785, MARCHF6, MARCHF6-DT, NDUFS4, SETD9, GPBP1, ENSG00000289152, SCAMP1-AS1, AC123595.2, ARSK, SKIC3, DDX46, ADRB2, CCNG1, ENSG00000254186, DUSP1, CPEB4, KIAA1191,
UIMC1, DDX41, ENSG00000280161, RIPK1, TUBB2A, ENSG00000289981, MRS2, H2AC11, ZNF391, H2AC13, H2BC17, H2AC17, MRPS18B, SNORD84, C6orf89, SAYSD1, TBCC, YIPF3, CD164, REV3L, TRAF3IP2-AS1, STXBP5-AS1, MTRF1L, SCAF8, ARID1B,
EZR, MAD1L1, ARL4A, SEPTIN7, SEPTIN7-DT, PSMA2, FASTKD4, GUSB, RABGEF1, AC027644.3, MTERF1, LOC112267986, ARPC1B, TSC22D4, POP7, ZC3HC1, CYREN, ENSG00000286171, AGAP3, LINC01003, RBM33, RBM33-DT, AC009403.2, LMBR1, PTK2B,
UBE2V2, ENSG00000228801, TGS1, TMEM68, RPS20, SNORD54, ENSG00000253603, ASPH, MIR4470, PPP1R42, CSPP1, COPS5, FABP5, GDF6, EIF3E, KCNV1, AC027451.1, ZNF696, TONSL, TOMM5, ENSG00000256966, TRMO, SLC44A1, RPL35, ARPC5L,
CRAT, ASB6, ABL1, REXO4, SEC16A, C9orf163, ENSG00000272679, ENSG00000273066, RPS4X, ENSG00000277922, AURKAIP1, DNAJC11, PRDM2, ZBTB40, TAF12, ADPRS, MEAF6, ENSG00000288955, SLC2A1, SLC2A1-DT, LOC107984948, STIL, LRRC40, SH3GLB1, CLCA4-AS1,
TAF13, LRIF1, AL360270.3, ST7L, CAPZA1, MOV10, H2AC20, CDC42SE1, UBAP2L, LTAP1, MTX1, CLK2, ASH1L, LMNA, MPC2, DCAF6, PRDX6, PRDX6-AS1, TOR1AIP1, AL353708.3, DHX9, ENSG00000287808, EDEM3, EIF2D, DUSP10,
TP53BP2, ENSG00000288999, IBA57, RNF187, ENSG00000279306, GNG4, HNRNPU, BX323046.1, TASOR2, GDI2, AL596094.1, MEIG1, ENSG00000231920, NEBL, PDSS1, SELENOOLP, ENSG00000279212, ABI1, KIF5B, CREM, AL392046.1, ZNF33A, SGMS1, UBE2D1, TFAM,
JMJD1C-AS1, MCU, RPS24, FAS, IDE, HELLS, ERLIN1, CHUK, ENSG00000227492, OLMALINC, ENSG00000289301, SLF2, AL138762.1, ARL3, SFXN2, SMC3, TIAL1, MKI67, BET1L, RIC8A, TAF10, TMEM9B, ENSG00000254860, WEE1, USP47,
FAR1, LDHA, ZDHHC13, HIPK3, ALKBH3, ENSG00000246250, LARGE2, CELF1, FADS2, RNU2-2, CDCA5, ZFPL1, LTBP3, RNASEH2C, MUS81, DPP3, IGHMBP2, MRPL21, FADD, MRPL48, RPS3, SNORD15A, MED17, BIRC2, ENSG00000288833,
ALG9, RPS25, TRAPPC4, ENSG00000283704, AP000926.2, ADIPOR2, FKBP4, EPS8, PLEKHA8P1, ANO6, GLS2, ENSG00000285528, METTL1, EEF1AKMT3, ENSG00000257921, SOCS2, SOCS2-AS1, ENSG00000289557, WASHC4, DDX54, RITA1, RAB35, RAB35-AS1, RNU4-2, DYNLL1,
ORAI1, EP400P1, ANKLE2, PARP4, LNX2, NBEA, ALG5, DGKH, TPT1, ENSG00000170919, INTS6-AS1, INTS6, VPS36, ANKRD10, PCID2, ANG, ZNF219, SUPT16H, LOC107984643, HECTD1, SPTSSA, LRR1, RPL36AL, MGAT2, DNAAF2,
KLHDC2, GMFB, CGRRF1, TIMM9, KIAA0586, HIF1A, ENSG00000258777, MTHFD1, ENSG00000234911, FUT8, ENSG00000276116, RBM25, ENSG00000258813, PSMC1, BRF1, FSIP1, LOC105370941, SERF2, PATL2, B2M, PPIB, TRIP4, CLPX, RNU5A-1, ZWILCH,
RPL4, HEXA, HEXA-AS1, ENSG00000260729, ADPGK-AS1, AC100835.1, SIN3A, AC105020.6, IREB2, CEMIP, MEX3B, ENSG00000279708, ENSG00000284626, RAB40C, RHOT2, RPS2, ENSG00000255198, SNORA78, GFER, TRAF7, ENSG00000260778, CEMP1, TIGD7, ZNF75A, HMOX2,
NMRAL1, SEPHS2, AC135048.3, KRABD5, CHD9, HERPUD1, CTCF, AC027682.4, AARS1, DDX19B, MBTPS1, ENSG00000260018, GEMIN4, DBIL5P, DPH1, RNF167, SLC25A11, CYB5D1, ARHGAP44, ARHGAP44-AS1, ENSG00000167494, NOS2P3, SNORD42B, MYO18A, RFFL,
GGNBP2, SOCS7, PIP4K2B, CDC6, SMARCE1, AC073508.3, NKIRAS2, DNAJC7, PSME3, ENSG00000288909, ENSG00000262879, KAT7, ITGA3, SPAG9, LOC124904154, PPM1D, SNORD104, SNHG25, SNORA50C, ENSG00000281311, AMZ2, PRKAR1A, ENSG00000227036, ARMC7, SOCS3,
SOCS3-DT, BAIAP2, CCDC137, OXLD1, P4HB, ABHD3, ENSG00000265008, VPS4B, FAM174C, MKNK2, DHPS, ENSG00000285589, MIR3189, ZNF254, GPATCH1, ENSG00000288919, EID2, RELB, EML2-AS1, SLC1A5, KPTN, ENSG00000268061, LIG1, ZSWIM9, BAX
